BYSL
Homo sapiens, Harmonizome dataset NURSA Protein-Protein Interactions

bystin-like. Bystin is expressed as a 2-kb major transcript and a 3.6-kb minor transcript in SNG-M cells and in human trophoblastic teratocarcinoma HT-H cells. Protein binding assays determined that bystin binds directly to trophinin and tastin, and that binding is enhanced when cytokeratins 8 and 18 are present. Immunocytochemistry of HT-H cells showed that bystin colocalizes with trophinin, tastin, and the cytokeratins, suggesting that these molecules form a complex in trophectoderm cells at the time of implantation. Using immunohistochemistry it was determined that trophinin and bystin are found in the placenta from the sixth week of pregnancy. Both proteins were localized in the cytoplasm of the syncytiotrophoblast in the chorionic villi and in endometrial decidual cells at the uteroplacental interface. After week 10, the levels of trophinin, tastin, and bystin decreased and then disappeared from placental villi. [provided by RefSeq, Jul 2008] (NCBI Entrez Gene Database, 705)

Link: http://www.ncbi.nlm.nih.gov/gene/705
Set type: interacting protein
Association: protein-protein associations by co-occurrence of proteins in complexes recovered using IP-MS
Measurement: protein complex by immuno-precipitation followed by mass spectrometry

Genes (6):
RRP12, DOCK5, DDHD2, ADAMTS10, CIZ1, CA9
